# TG(18:0/22:4(7Z,10Z,13Z,16Z)/22:5(7Z,10Z,13Z,16Z,19Z))

Organism: Homo sapiens
Source: Harmonizome dataset HMDB Metabolites of Enzymes
Set type: metabolite
Association: protein-metabolite associations by manual literature curation
Measurement: association by literature curation

Genes (34):
APOA1 APOA4 APOA5 APOB APOC3 APOE CD36 CEL CES1 CETP CPT1A CPT1B CPT2 DGAT1 DGAT2 LIPA LIPC LIPE LIPF LIPG LPL MGLL MOGAT1 MOGAT2 MOGAT3
MTTP P4HB PLB1 PNLIP PNLIPRP1 PNLIPRP2 PNPLA3 PNPLA4 SLC27A1

Link: http://www.hmdb.ca/metabolites/HMDB45259
